Organism: Homo sapiens
Source: Harmonizome dataset GeneRIF Biological Term Annotations
Set type: biological term
Association: gene-biological term associations from literature-supported statements describing functions of genes
Measurement: association by literature curation

Genes (88):
ACE, ACTN3, ADA, ADH1B, ADRB2, AGT, ALB, ALDH2, AMACR, AMH, APEX1, APOB, APOE, AR, ARMS2, B2M, BDNF, CCR5, CGA, CNKSR3, CRP, CSF2, CTTN, DEXI, DUSP6,
EEF2K, EGF, EGFR, EPAS1, EPHX1, ERCC2, F8, FSHB, FUT2, GABRA2, GH1, GRM8, GSTK1, GYPA, HDAC1, HLA-DRB1, IGF1, IGFBP3, IL6, INHBB, IRS1, KLK14, KLK7, LGALS3, LIFR,
LOXL1, MGAT5, MGMT, MLH1, MMP2, MMP3, MMP9, MSTN, MYH9, NAT2, NCOA3, NDUFV2, NFKBIA, NOS3, NPPB, OLR1, PGM3, PLCE1, PLP2, PRKAR2B, S100B, SERPINB3, SGIP1, SIM1, SNCA,
SOD2, SPTBN2, TBX1, TNF, TNFSF15, TNNT2, TP53, TRBV6-2, UCP2, VCP, XDH, XRCC1, ZDHHC8

Gene list: power
